type 5 melanocortin receptor binding
Canis lupus familiaris, Gene Ontology annotations

Binding to a type 5 melanocortin receptor.

Identifier: GO:0031783
Parent terms: is a melanocortin receptor binding
Aspect: molecular function
Evidence codes: IEA electronic annotation

Genes annotated directly (2):
- A0A8I3PKQ4: enables, IEA
- MRAP2 (melanocortin 2 receptor accessory protein 2): enables, IEA
